Organism: Caenorhabditis elegans
Source: WormEnrichr library GO Biological Process GeneRIF
Set type: genes linked to the term through PubMed papers that mention both

Genes (17):
ceh-34, egl-13, fos-1, fozi-1, glp-1, hmr-1, let-381, lin-12, mls-1, mom-2, pop-1, sax-7, sem-2, skn-1, tbx-2, tbx-35, unc-37

Set: muscle cell fate specification (GO:0042694)
